Organism: Rattus norvegicus
Source: Gene Ontology annotations
Aspect: molecular function
Evidence codes: ISO sequence orthology

Genes annotated directly (1):
- Ager (advanced glycosylation end product-specific receptor): enables, ISO

GO term: advanced glycation end-product binding
Binding to advanced glycation end-product.
Identifier: GO:1904599
Parent terms: is a carbohydrate derivative binding
